histone acetyltransferase regulator activity
Macaca mulatta, Gene Ontology annotations

Binds to and modulates the activity of histone acetyltransferase.

Identifier: GO:0035034
Synonyms: histone acetylase regulator activity
Parent terms: is a enzyme regulator activity
Aspect: molecular function
Evidence codes: IEA electronic annotation

Genes annotated directly (1):
- NAP1L2 (nucleosome assembly protein 1 like 2): enables, IEA
